Disease: Arsenic Encephalopathy
Species: Homo sapiens
Database: DisGeNET, all sources
UMLS: C0751851
Class: Disease or Syndrome

Score 0.3 or more (62):
AQP9 CD44 CRP ERCC1 ERCC3 ERCC4 GOLGA4 CXCL2 CXCL3 HSPA1B ID2 IL1A IL1B IL1RN INPP5A KCNJ2 KRT10 MT1A MTHFR GADD45B NDUFB8 PNP NR4A2 PDE4B PFKFB3
PTX3 RFX3 RGS1 ATXN7 CCL4 CCL20 SFPQ SKIL SOD2 SRP68 SSBP1 TRAPPC10 TNF TNFAIP6 TP53 UBE2E1 PIAS1 USO1 IER3 USP13 CCRL2 CD83 MINPP1 AKAP9 ZNF267
N4BP2L2 RUFY3 TNIK TRA2A SOX18 ZFAND6 ZNF331 PELI1 AS3MT TAF1D MIR145 CCL3L3
